congenital myasthenic syndrome 6
Homo sapiens, Rat Genome Database disease ontology annotations

A congenital myasthenic syndrome characterized by autosomal recessive inheritance of a presynaptic defect resulting in onset of muscle weakeness in infancy or early childhood and a tendency to have sudden apneic episodes that has material basis in homozygous or compound heterozygous mutation in the CHAT gene on chromosome 10q.

Identifier: DOID:0110671
Synonyms: CHAT-related condition; CMS1A2; CMS6; CMSEA; CMS Ia2; congenital myasthenic syndrome 6, presynaptic
Parent terms: is a autosomal recessive disease; is a congenital myasthenic syndrome; is a myasthenia gravis; is a Apnea
Evidence codes: EXP inferred from experiment; IAGP association of genotype and phenotype; ISS sequence or structural similarity

Genes annotated directly (1):
- CHAT (choline O-acetyltransferase): EXP from CTD; IAGP from ClinVar; IAGP from OMIM; 15 more | susceptibility, IAGP PMID:11172068
